O2/CO2 exchange in erythrocytes
Homo sapiens, Harmonizome dataset Reactome Pathways 2014

Link: http://www.reactome.org/PathwayBrowser/#/R-HSA-1480926
Set type: pathway

Genes (8):
AQP1, CA1, CA2, CA4, HBA1, HBB, RHAG, SLC4A1
